gga-miR-122-5p
Gallus gallus, miRDB v6.0

Method: targets predicted by MirTarget, scored from 50 to 100; a score above 80 is most likely real

Predicted targets, score 80 to 90 (36):
YWHAQ, UEVLD, ACOT6, RABGAP1, HSD17B11, GUCY1A2, RNF150, LOC101752065, BZW2, PICK1, LHFPL3, RNF19AL, ELF1, MBNL1, VNN2, TUBGCP5, NPAS3, SPRY2, PAPOLB, COLGALT2, FLRT3, PPP2R3A, DYNLT1, NPEPPS, C3orf18,
DHRS7B, PIP4K2A, BRD1, CUX1, GREM2, LPCAT3, CALB1, NOL4L, AP2A2, RASL10B, FABP5

Predicted targets, score 90 to 100 (10):
- AKR1E2 (aldo-keto reductase family 1 member E2)
- ANKIB1 (ankyrin repeat and IBR domain containing 1)
- CCNYL1 (cyclin Y like 1)
- CLSTN1 (calsyntenin 1)
- ESR1 (estrogen receptor 1)
- GALNT1 (polypeptide N-acetylgalactosaminyltransferase 1)
- HNRNPU (heterogeneous nuclear ribonucleoprotein U)
- LRRC75A (leucine rich repeat containing 75A)
- LRRC8A (leucine rich repeat containing 8 VRAC subunit A)
- RAE1 (ribonucleic acid export 1)

Transcript models since retired from RefSeq, score 80 or more (18):
XM_001234746, XM_015279569, XM_015283021, XM_015290549, XM_015292778, XM_015293232, XM_015295632, XM_015295634, XM_015295638, XM_015295639, XM_015296029, XM_015296030, XM_015296408, XM_015296409, XM_015299835, XM_015301489, XM_414804, XM_416018
